Disease: X-linked adrenal hypoplasia congenita
Species: Homo sapiens
Database: GenCC gene-disease validity submissions
Identifier: MONDO:0010264

Genes (1):
- NR0B1 (nuclear receptor subfamily 0 group B member 1): definitive (x-linked, Ambry Genetics); strong (x-linked, Labcorp Genetics (formerly Invitae)) PMID:7990958 PMID:9529340; definitive (x-linked, Myriad Women's Health); supportive (x-linked, Orphanet) PMID:20301604; 3 more
